Gene set: FOXO6
Species: Homo sapiens
Database: Harmonizome dataset JASPAR Predicted Human Transcription Factor Targets 2025
Link: https://ncbi.nlm.nih.gov/gene/100132074
Set type: transcription factor
Association: target gene-transcription factor associations predicted using known transcription factor binding site motifs
Measurement: association by computational motif search

Genes (2500):
H4C15, H3C7, SPATA17, TCEAL6, CLEC1B, TMEM225B, H2BC4, PTP4A1, ZIM3, ADH7, ZBTB10, NPVF, CP, BUB1B-PAK6, OR5M1, PMEL, PAX5, DSPP, OR5D14, PCDHA2, GSTO1, KRTAP2-2, NMUR2, TLR1, NMI,
CSF2RA, VPS53, ACVR1B, VAPB, KIAA0408, DUT, BPNT1, BCHE, IFNA16, CENPVL1, CDC73, CSNK2A2IP, MSTN, RGS1, ASB4, OR8H3, TRIM64, PCDHGA5, ST6GALNAC3, STEAP2, GPATCH2, CDH19, IFNA10, MS4A12, UFL1,
USP30, MAGED1, CASD1, RGS21, TRIM51G, NAGK, CRYAB, TTC21B, ACSL5, HVCN1, VTA1, NCKAP5, F9, SULT1C4, ATXN1L, TOR1AIP1, GALP, IFNA21, SCN3A, IFNA7, PNISR, HEPACAM2, SH3BGRL2, MAGOHB, TSHB,
POU5F1B, CCR5AS, PABIR3, OR4F29, OR4F21, OR4F16, KRTAP11-1, MAN2A2, SERPINE3, EPHB1, CRIPTO3, SUPT20HL2, OR4B1, BMPER, KRTAP2-3, PNKD, CTNNB1, OR4A15, BTN3A3, MRAS, DBF4, ANKRD55, ZNF674, TVP23C-CDRT4, ASAH2,
SH3RF2, ZNF217, ARMCX5-GPRASP2, ATP13A5, GRXCR2, EYS, MAGEA9, SSR3, KCTD18, PDE4D, DEFA4, RBAK-RBAKDN, METAP2, PLRG1, CNGB3, NOX3, LINC02762, BRPF3, RAPGEF4, SDR42E2, SLC19A1, CD2, OR5V1, CSN1S1, ASDURF,
ATP5PB, STARD5, TJAP1, CEP15, OR8K5, LPAR4, VSNL1, PIK3CA, TAS2R19, SPNS1, EIPR1, TANK, LUM, FGG, CFH, LMO3, A1CF, ZC2HC1B, MMP12, SH3BGRL, PDE8B, SMIM9, IFNA17, BET1, DEFB132,
POLR1B, TLR6, PLPP6, CYP7A1, TUBB6, OR2F2, KANK1, TRMT9B, MYCT1, CUL1, OR4F17, IFI16, KRTAP5-7, CPNE1, NUDT13, FOLR3, CCDC190, NIPSNAP3A, ATAD2, MBL2, DECR1, FETUB, KLF17, GPRC6A, OR10A7,
OR2L13, TMEM207, HEATR1, SELE, GPR65, SLC71A1, TMEM41B, OR2A7, TTC23L, SMARCA2, GIMAP6, FDCSP, CHTOP, PCDHB9, ZNF532, KCNRG, ABI3BP, H2AC11, ZNF3, PEX5, GNPDA1, KRTAP9-6, UGT3A1, PRRT1, RGS18,
S100A9, KLHL4, TAFA2, CYP4A22, ICOS, MYPN, CUBN, JARID2, DUSP11, STK24, TBP, EEF1B2, NDUFS1, ABHD12B, OR4P4, ANGPTL1, CT83, HEATR9, FABP9, CLEC2A, SERPINA9, MYRIP, SEL1L, OR5B3, ANTXR2,
BAAT, OR4N4, OR4N4C, FBN2, ZMYND11, MRPL37, NHLH2, TSPAN7, OR2M3, OPN3, ANXA10, GUCY2F, AMY2B, NMBR, PYDC5, RIPOR2, TRIM23, VEPH1, TMEM260, ST18, ZNG1E, OR5H2, POLG2, GATB, SLITRK6,
FGB, PSKH2, SLC25A46, HLA-B, XIAP, OR5T3, ZNF705A, LACC1, HMGCS2, AASDHPPT, NUTM2G, FASTKD3, CHAC2, TPD52L3, BLOC1S4, S100PBP, HADH, TRIP4, PCLAF, LY6S-AS1, SPDYA, FAM204A, SLCO1C1, SLC16A4, DMRTA1,
TRUB1, ATAT1, KRTAP9-8, SLC25A40, TAS2R40, ABCB11, FMO4, SLITRK5, KRTAP19-1, HDAC8, OR5AR1, SLC13A1, STK31, BRDT, DEFB125, NDUFA5, OR2G6, KDM2B, CPAMD8, TENT2, TDRD3, RNASE3, GDI2, CYLC1, OR5AK2,
TRIM59, LTV1, CBLN2, GAPT, KRTAP13-1, GFRAL, PARP9, KCNJ1, CCDC82, JRKL, REPIN1, GNAT3, TIFA, TOX4, HEXB, PCDHA10, CD3E, PTGER2, HOXB8, HRNR, TLCD5, STRIT1, RBMXL2, MYH8, DORIP1,
GNAO1, SEPTIN7, IFIT1B, ZNF577, EED, OPN1MW3, PNLIPRP3, SPEF1, KLRC4, SPANXA2, RTP1, GLOD5, GRM3, FGF12, C1QTNF7, FMC1-LUC7L2, CTSV, SLCO1B1, OR2T7, EVI2A, MBTPS2, OR2A5, KDM5D, GOLGA1, TMPRSS11A,
GLYAT, SERPINI2, ANGPTL7, SPON1, RORA, CALM1, COMMD3-BMI1, REXO2, EPCIP, JPT1, CTR9, NDNF, CCL23, FXR1, OR11H7, DNPEP, KRTAP5-11, SEMG2, DNAH8, FCRL1, P2RY14, EXOSC9, TAX1BP1, MUC15, SERPINB10,
OVCH2, CR2, KRTAP9-4, PTPRC, FBXL15, SYNPO2, WWTR1, PCDHA8, PTRH2, FKBP7, TMT1A, OR4K14, SOS1, NCBP1, WTAP, TSTD2, OR8H2, NUDT19, IFNA4, GCC2, OR2T33, SUGCT, RNASE7, CKMT1A, CKMT1B,
PPP1R16B, MAB21L1, ARHGEF6, CYP2E1, HLA-DOA, SNX12, LOC105378220, OR5K4, FAM162A, SNURF, ITM2C, SPICP3, STAT1, GJB3, SUMO4, ZBED6, ZC3H11A, EID1, DMTF1, KCMF1, S1PR1, IRGM, PPP4R4, ARHGEF10, SPRY3,
GC, CXCL5, CLDN18, RASL12, GULP1, GLYATL3, IL3RA, INTS2, ZSWIM4, EXOSC2, NXPE1, KLK14, ZNF397, EHBP1, KRT1, INMT, FRMD6, MPG, H3-5, AGFG1, TET2, KRTAP19-4, KLHL41, SLC38A3, INSIG1,
CEP63, NCAPG, ANKRD12, ARID5B, CDC14A, SPX, TGDS, CDK1, PHF8, MMP26, TMEM258, FEN1, CPA2, UBL7, SELENOV, DDX5, CLEC4G, SWT1, ABCA6, CLVS1, EVI5, VN1R1, THEM5, FAM174B, TPO,
ICE1, SUCO, UGT2B7, DNAJB11, DTHD1, DNAAF1, IFNG, OR2W1, IL17F, PHC3, PRKG2, CATSPERB, POLR3G, OR10J5, CAPZA2, OR4K13, ANKRD44, RPL27, FYB2, GLMN, CCDC43, LSAMP, CXXC4, KRTAP9-2, LRRK2,
OR4D11, KLRK1, ZNF233, CALCR, NDRG1, SLC17A4, ZPBP, ZNF451, COLEC12, CFLAR, EFCAB13, KIFBP, GPNMB, BAZ2A, THBS1, DHRS7, HECTD2, OCLN, TGFB2, RPP30, PTPMT1, WASF2, PRIMPOL, HMGCR, LGMN,
TTF2, MRGPRX2, RGL4, PRSS58, DDR1, VIM, FAM47E-STBD1, UQCRHL, USP18, BICC1, MIS18BP1, MBTPS1, MMP8, TFAP4, SLC22A1, ERLN, ADAMTS13, SULF2, PCNA, TMEM272, EPG5, STOML3, HSFX3, GALNT5, NT5C1B-RDH14,
STYK1, KCNJ8, SP140, LARP7, OR1R1, OR8J1, WASH8P, SMIM8, SAMD3, KCTD3, TMEM200A, KIF5A, PCDHA6, FABP4, PITRM1, TMPRSS11D, RADX, IL26, DTNA, TOR3A, CFAP47, ADA2, CFAP300, HLA-DQB2, FAM114A1,
MAGEA8, FAM25G, GPR45, CDKN1B, KIT, ZFX, MACIR, PCDHGB7, HTR3E, IDS, SETD9, GBA3, OR1L6, BHMT2, FKBP1C, ATP7A, PGK1, MROH9, PPP3CA, ERGIC2, UTP4, OR5W2, CA3, SGK3, PCDHGA10,
ABCA10, KRTAP5-2, POLR3E, TOP2A, ABLIM3, UBE2B, CDKL3, SNCAIP, ZNF670, FBXL22, SPDYE18, PRNP, RHBDD1, ITGBL1, PDE6C, MCMDC2, NARS2, MMAA, LYPD5, FIS1, HEATR6, ZNF283, MAP4K2, CLEC4E, CEP55,
KBTBD3, OR6P1, HIGD1B, ZNF883, TAAR6, OR5T2, MICAL1, RSRC1, TINAG, TNKS2, CCT2, GUCY2C, NPRL3, JAM3, OR5K2, RAB9B, TAS2R20, KIF6, OR51M1, EPC1, AGXT, TCN1, GSTA2, THYN1, ACAD8,
TSPAN6, BRIP1, NOX4, TTC36, MRPL30, ZFP42, LHX9, MBD3L5, YPEL1, IGSF23, SPRR2E, TPD52L1, FAM114A2, MFAP3, GLRX5, SCLT1, NPIPB7, LRRC4C, TMEM94, KANSL1, GARIN6, DCLRE1B, PDHA2, PPIAP39, PLN,
GNE, GCA, EIF3C, ZNF852, HSF2, ASB17, OR5A2, CYYR1, TIGAR, OR12D1, RAD52, GPHN, CILK1, KRTAP9-7, ZNF488, RAI14, SUFU, PKHD1, ANKUB1, CMTM3, GLYATL1, CD83, ACOD1, LYPLAL1, SCGB1C2,
WAS, ABCA9, MYT1L, AGTR2, TMC3, RAD23B, ADD3, OR2AK2, EHHADH, EXOC1, IKZF3, SPMIP2, LRP12, IL2RA, OR4L1, H2AL3, CD300LD, ALPK1, KRT20, ATP6V0B, RFESD, CD84, HYLS1, LANCL3, TAS2R8,
ENAM, COBLL1, PSMA7, DUS4L, OR4C6, POPDC2, LIX1, KRT33B, MRPL47, NDUFB5, OR56A5, MARCKS, TCEAL1, GFI1B, ST3GAL3, NIPAL3, OR6C3, USP20, AKNA, INF2, OR7G1, SLC9B2, MRNIP, TLR7, ABCB1,
OR2M2, IMMP2L, FHIP2B, TM2D3, OR11G2, HINT3, MAP1B, AGO3, LAMB4, MIER3, TM9SF4, TSACC, OR2L3, CDRT15L2, DDX59-AS1, KIR2DS2, ZNF610, PDE7B, TBC1D3I, NPNT, KLRF1, OR4A47, TFAP2D, SRD5A3, FSHB,
KRTAP3-3, HINFP, GTF2I, PMPCB, KRTAP4-6, CCDC125, SLC9C1, KRABD4, MAPK8, TMEM52B, THBS2, FCRL4, AGR2, SLAMF7, GJA9, ZNF391, NSRP1, FGA, NCAM1, MCUB, CPE, SPATA46, MAN1C1, OR13C4, ASB14,
C1QTNF9B, MAGEH1, EIF3B, SNX8, OR14C36, OR6K3, HLF, RND3, COL17A1, TNIP3, LIPI, RBM12B, TM4SF1, GSTCD, MGST1, KRTAP20-2, OR6C75, FAM156A, WBP2, PSMB6, ZNF484, PRPS1L1, PLCD4, PBLD, MRPL10,
LRRC46, OPRM1, KCNMB3, ZNF212, LDLR, ARHGAP15, ZNF483, TRIM26, DCTN6, NMRAL1, KRTAP10-7, TRIQK, OR2T6, RDM1, FAM177B, MEF2C, CEACAM21, MAT2B, TMPO, DGKB, KLF6, RRH, STMN2, CCDC149, SPANXB1,
TMPRSS11F, ALG10B, LIFR, MSMO1, TOGARAM2, HEATR5B, CUL4A, OR4N2, KLHL9, SNAI2, MMS22L, AMY1C, CDC42SE2, VSIG4, CCL13, SRP14, UBE2Z, PLEKHG1, TRAPPC3L, SLF1, CERCAM, POSTN, ADRM1, TMEM165, PTHLH,
KLRC4-KLRK1, RTP5, TMEM128, HLA-DOB, MMP7, ZNF19, FILIP1, XCL1, ACACB, UBAP1L, OR51I1, CPB2, LSM6, ZNF550, PRR23D2, RNASE2, CD53, PPDPFL, PREX2, GSTM5, RAB27B, PPIAL4E, CD69, RAB26, BMX,
ASNS, CD99, POP7, FGFBP2, PCSK2, SOCS2, CRB1, SCN2A, TSLP, B3GLCT, OR8U1, TCP11X2, PSMD1, LXN, MPZ, BRS3, TAFA1, FAM234B, PRICKLE1, SMIM30, RHOJ, OR13F1, TLL1, SEMA3C, TRIM24,
FPGT-TNNI3K, PCDHGB2, DYNC1I2, PPIB, FAM237B, GCG, ABHD5, SELPLG, ARL6IP5, RPS15A, COL28A1, PSMA5, SULF1, OMD, OR2L5, MIGA1, CAPN7, DNAAF3, MED20, WBP2NL, AIFM2, RNF19A, SF3B4, H2AC20, IL24,
ATP6V1G1, ECM2, DRC2, TSPAN19, LRRIQ1, SCN1A, DSCAM, ETV1, AKR1C1, SPAG6, CAPNS1, VAMP4, LTBP1, MAZ, BROX, KCNE2, OAT, TAAR1, RHPN1, DNTT, CSAG2, TYW5, EXTL3, PPY, GDAP2,
WDR3, CA9, BMP2, DPEP2, ZNF737, GBP6, PIKFYVE, EIF2D, CEACAM6, EBLN1, TRIM77, DLX4, MASTL, COLEC11, SNRPB, UTRN, GPR63, ERCC4, KCNJ13, DCSTAMP, IGFL4, HSD17B13, KCNK10, IGSF1, CREBZF,
REG4, LAIR2, IFNW1, FBXO45, SAP30, ELAC1, IRF1, SLFN12, TBC1D22A, IFT54, MAP3K19, IFTAP, GUCA1ANB-GUCA1A, CCR3, SPDL1, OOSP1, SLC16A9, H3-3A, TCIM, PAK4, ASB9, PRORP, LRRN3, KCNK2, GID4,
NUDCD1, ATPAF2, TRIM6-TRIM34, KLHL8, CYP3A7-CYP3A51P, COMMD10, SIAH3, ZNF793, PDSS2, MAP9, HADHB, ACKR1, TRPM3, C2CD4A, TCP11L1, OR1D2, SMIM19, DNAH6, DIPK1A, P2RX3, IL9R, DEUP1, OR4K1, TGM1, DNALI1,
STAU2, METTL17, NGLY1, PDIK1L, OR52K1, SCGB1A1, MXRA8, SPAG8, GLB1L3, ARRDC2, TMEM98, ABCA8, MAML3, TCEANC2, LHFPL5, ZNF518A, GHRL, SUZ12, YIPF4, RICTOR, BIK, REEP3, TKFC, PRKAR2B, MC3R,
UNC119B, WFDC11, TCHHL1, DDX3X, AP1AR, B4GALT3, CXCL8, ACMSD, BASP1, FYCO1, MPV17, SPRR1B, KIF14, IMPG1, DNASE2B, OCRL, HLA-DRB5, DEF8, CDKAL1, LRRTM4, OR1L8, GPM6A, BPIFB4, MED23, ENPP3,
TOPBP1, NOTCH2, AMPD2, TIMM9, KIAA0586, FIRRM, MSR1, DEFB115, TRIM44, OR5B12, MTF2, TERB2, ADRA1A, OR8A1, DLC1, KCNN4, CLRN1, OR5M11, TMEM14B, RHBDL2, RSAD2, AARS2, SERTAD4, IDO2, ARHGAP12,
NUP133, PERP, PCDHA5, DRC8, H2BC15, CD36, OR5M3, UBN1, YIPF6, TCEANC, MRO, STX19, STPG2, KCND3, DUT-AS1, USP45, CWC27, STEEP1, DHX40, UBQLN2, SMARCAD1, GNRH2, FNDC3B, ADARB1, ADAM28,
ANXA1, SPACA1, NT5M, ZSCAN5A, GKN2, HOXC12, PLA2G2A, TRNP1, WWOX, MS4A2, APELA, HERC2, STEAP1, OR2D3, SPANXN4, SLC30A10, FTSJ1, ENTHD1, PLAC8, ARL14EP, FBXL4, OR51L1, PECAM1, KLRC2, FLAD1,
SLCO1B3-SLCO1B7, FDFT1, ZFHX4, SLCO1A2, TMEM62, OPALIN, GLRX2, STAB2, DDX39B, PLXDC2, RAPGEFL1, MPP4, FGF10, OVOL2, NLGN4X, TNPO1, SPATA16, BSCL2, PLIN2, PPP1R42, ATAD1, DHTKD1, NDUFV1, TXLNB, FOXG1,
DNAJC16, RFX3, EPN2, ZBTB40, CASP9, TRPS1, CDX4, SRPX2, KRTAP1-5, NIPAL2, SNX13, BCAS1, CD47, PNPLA7, TMPRSS15, STX7, ASF1A, SIN3B, SMIM31, BPIFB1, CITED2, KRTAP9-9, KRTAP9-3, XPO7, ZDHHC2,
UBE3C, TRIM39, MOB4, GLT1D1, CARD6, ZNF710, MRPL49, CFC1B, FAU, NUMB, OR10J1, OBI1, ARHGAP28, S100A13, RPS27L, MYCBP2, EHF, ITLN1, RTN4IP1, C3, H2AC4, PHAX, HSPA4L, NOX1, APPBP2,
MAPRE2, LCA5, ZAR1, SULT1E1, CMSS1, RXFP1, RIMKLB, PCDHB7, BTC, CDV3, RAB14, KISS1, CCDC50, SLC16A11, CALCRL, TMEM107, PNLDC1, DEGS1, HLA-DQA1, HIPK1, OR4C5, ARL6, C1S, RPE65, MTFMT,
SVIP, OR12D2, ZMAT4, AKAP6, KIAA0232, PPP2R5B, CNOT2, APOL5, CRCT1, COPRS, PAICS, SEMA3A, SIAH1, VANGL1, TAS2R16, NUPR1, TIGD2, FAM13A, SLC2A12, KRTAP10-11, PFKM, POLR3F, OR5D18, CENPN, FBXW10,
OSGEP, H4C7, CD5, CARD8, AGPAT5, SMARCC1, SMIM10, TSC22D2, ARHGAP11A, PDCD6IP, OR10G7, MST1R, CCDC181, HLA-DRB1, RESF1, MYLK4, ARHGEF26, FAM186A, OTOL1, PLXNA4, RCOR3, ATP13A1, OR10X1, TYRO3, CYP4Z1,
FAM3B, RB1CC1, OR2H2, VRK1, ANO5, ENO4, PACRG, DDX49, PDE1A, LEKR1, PLIN1, SCYGR8, EEF2, PATL2, TMEM209, B2M, PHC1, GPHB5, NUSAP1, IZUMO1, CCDC198, CRADD, UGT2B15, CRNKL1, FAM170B,
CNTN5, EXOC6, CD4, PHRF1, ZNF331, PKIA, NSUN3, GXYLT1, ZGRF1, RBM47, ZBTB20, OTOP3, MECP2, CPA4, ACTBL2, XXYLT1, IRF2-DT, ORAI1, LARS1, ABCB4, SGMS2, SLC11A1, KRTAP20-3, OR3A2, OGFOD2,
CBL, MYL1, MAGED2, FMN1, RNF43, UGT2B28, TUBGCP5, CABCOCO1, SLC61A1, ESS2, RNF20, PGAP4, LUZP2, CCNT1, KRT10, ZNF613, SPRR2D, TRIM16, NOX5, DNAJC25, EIF1AY, DNAJC25-GNG10, AKR1C4, OR5H6, CALHM4,
LRRC28, SMR3B, WDR75, OR4E2, SCN8A, THEMIS, FCRL5, TYRP1, FCGR1A, LCE1C, CSRP3, PLEKHG7, TMEM236, NTS, NECTIN3, DUS2, SOCS5, TMEM50A, ANKRD37, TMPRSS13, ZNF567, ANKRD45, ZNF614, SLC39A6, MT1HL1,
CCPG1, RSRP1, KAT14, PIERCE2, CCNP, CCNI2, EIF2S3B, CHRNA6, NUP107, OR1J4, STK35, TNFSF15, HGS, PPP1R9A, TYMS, AGAP9, OR8H1, MECR, NUTM2B, NUTM2A, ACADM, NMS, OR13C8, APEX1, MAPKAP1,
MS4A3, TMEM51, BDH1, CCDC54, ABCE1, CDK8, SLC1A4, C1QBP, CDH18, ERICH2, COPG1, PDS5B, TRIM55, NUTM2F, RDH16, LRCH1, LCE1D, MGAT4C, BZW1, KRTAP19-5, OR5B2, P2RY13, CIRBP, CD19, PAGE2B,
NT5E, MLANA, SUOX, ABHD2, UBN2, RPL4, DHRS9, CRYGA, SLC35G3, SCGB1D2, CLASP1, ZZZ3, POLD1, SNRNP48, POM121, USP53, PRKRIP1, DDIAS, ITGA1, DPH5, AARD, PIK3C2G, PELO, CRYGS, B3GALT2,
CC2D2B, KLRD1, OR10AG1, NPIPB8, AASDH, MTR, EXT1, TCTN2, OR6C74, SNX10, SMIM10L2B, IFNA1, KLF11, OR5H1, AGAP6, PAGE2, RALGAPA1, JCAD, LYZ, EIF4EBP3, NRM, SLC17A8, MRLN, NAE1, SYTL5,
GALNT3, TRIB3, TTLL3, DIRAS3, CRISP3, RNF207, KBTBD12, NCK2, SPINK13, GRAMD2B, OR8J3, ANKRD49, CASP2, GZMA, MRE11, GTPBP8, XRCC4, MNDA, CEP295NL, PEX19, LYAR, DTX1, TAF13, ZNF366, LDAF1,
SBK3, TAGLN3, ZNF138, CFAP20DC, CALU, RPAIN, HELB, OR2T12, HOMEZ, IL17D, GPA33, C1D, OR10A5, CSTPP1, SNTN, STIM2, CDK14, SSU72L3, SSU72L5, AGPAT4, SGPP2, FIG4, CCDC86, ZNF589, POU2AF2,
OR2B2, PTOV1, STING1, RAB29, POTEB, NPIPB11, PHF20L1, AOAH, GSTA1, TTBK1, CSNK2B, NXPE4, ZNF621, WASHC3, ELP4, RAC2, IMMP1L, CNOT10, TEDC2, LNX2, NCAN, ZNF546, MYOM1, GRB7, ZBTB3,
BPY2C, HTR1A, KIR3DL1, SH3BP5L, SFTPA2, IFT88, GHR, MAGED4, ZBTB38, CTAGE8, CTAGE15, CAV1, APOL3, ZNF564, GJB1, EYA1, LGSN, LELP1, ODAM, ACKR4, BARD1, KLHL20, CHPT1, TNK1, EQTN,
RTCA, GAPDHS, RHCE, KIR2DS4, FGF13, APOA2, OVGP1, RMND5B, SF3B1, TMLHE, SUMF1, TRIML1, RASGRP1, MCF2, CLDN10, ANKRD18A, SRFBP1, IPMK, RASSF3, RBM7, CCDC81, SLC71A2, LLPH, CXCR1, GPR82,
PALM, STARD6, OR5D3, SERPINB11, PIK3R4, SPINT4, GPR137B, OR2T35, SERPINB5, NAALAD2, OR7D4, CCDC186, TLR10, SCG2, NDUFAB1, KCNC2, ETV4, LRR1, NOS1AP, PARK7, TMX4, HSFY2, ATP8A1, NBPF19, NAB1,
PCDHA9, USP7, DEPP1, MDFIC2, SP140L, RNF128, MEF2A, CCDC127, CEBPZOS, PLPPR5, RAP1B, PCDHB10, ANO6, TRAM1L1, TSHZ2, WASHC4, PLEKHN1, ATRX, SESN2, ST8SIA1, NEMF, CPSF6, MAGEB5, CDY1, CDH11,
PRKD1, TREML2, CDY2A, ITFG1, LACTB2, NXPE2, CIBAR1, HSDL1, CDC37L1, PELI3, SYCP2L, CHURC1-FNTB, MYH4, SLC9A9, HCAR3, CLCN3, PAX9, FCRLB, NREP, CHMP2B, TRIM22, HTN3, ASCL3, ALDH8A1, LCOR,
MRPS30, CDH15, JPH2, PARD3, METTL22, COASY, ZNF333, TMEM71, DGCR6L, ALKBH8, DCAF8, PCDHGB6, FAM81B, RAB12, SEC23A, RXFP2, SLC1A7, PHF13, A4GNT, PHOX2B, NRP2, FGL2, UGT2A1, LRRC37A3, PRKACB,
FUZ, OR13A1, AFF1, SCG3, IFNA6, OR4Q2, KDM4F, TTYH1, DOK1, ADRA2B, TBC1D13, RIPK2, TRAK2, F2RL2, ROBO2, SLC5A2, RBM46, DDX53, CHUK, GOLGA8B, FSD1, RPS3, KRR1, ZNF268, ATRIP,
EMB, RUNDC3B, COL5A2, GGPS1, EVC2, PCDHGA2, SPRYD3, LRRC49, PPP1R15A, ARHGAP11A-SCG5, IFT172, TMEM176B, DYTN, CHRFAM7A, MID2, DPY19L3, DAAM1, SLC6A13, DNAJC15, SLC8A1, GALR1, TGFBRAP1, SART1, ABHD4, TBCC,
OR2D2, MTUS2, TUBGCP3, RAB6D, RASSF8, POC5, ZNF560, AIG1, STATH, ODAD2, OR8U3, RUBCN, KIF20B, FASTKD4, TES, TAS2R30, ERI3, CREB3L4, CARMIL1, TAS2R3, CCAR1, RNASEH2B, PRKG1, SPIN2A, PCDHGA12,
MAT1A, SKAP1, ARHGEF7, FAM161A, MYOZ1, CA5B, RPS20, RANBP17, SLC2A2, PYHIN1, GPR21, GPATCH11, RNF141, TIRAP, ALG1L2, FAM117B, CRISPLD1, MUSK, OR2M5, B3GNT2, PSMD14, SPANXN1, HHIP, FEM1C, TRPC5OS,
IL17RD, CROCC, TMEM141, TFEC, IL33R, IL18R1, SERPINA2, CDYL, OR5L1, DIDO1, DOK2, SIPA1L2, UGT2B11, NRROS, PIGX, DRC7, AGPS, OR7A5, PPIAL4A, PPIAL4C, PPRC1, OR7C1, DIPK1B, TEX30, FRG2B,
ZNF154, FRG2, PAPOLG, ARMC8, CHRNA1, SATL1, GRINA, ERICH3, ARHGAP29, OR10G8, ADAM20, HMGN3, ZNF551, ZNF711, VPS41, ZSWIM8, APOBEC1, PABPC5, TCEAL4, TBC1D17, CYP8B1, TBC1D19, SDC2, SPTLC3, ZBBX,
CDC7, CCL19, RNF138, PWWP3A, LIN7C, KRTAP20-4, FGFBP1, OR7E24, BSPRY, TOMM20L, OR1A1, MRGPRX1, VAMP8, CFAP20, GGCX, RNF150, ECT2L, YPEL5, OR8B12, OR4C13, ADAM18, RBPJL, TGM3, TTPAL, MYC,
CLDN2, KIFC1, TPCN2, CASP10, SLFNL1, HERPUD2, MT1B, ADH6, PRSS35, CRTAP, VPS13A, MUC19, PCDHB4, RPS6KC1, PDPK1, CHST7, GLRB, PATE2, BDP1, COMMD3, PI3, TMEM182, SLC10A4, CCDC14, SLC67A2,
TRIM54, HSPB3, OR51B6, NCSTN, COPA, OR2T5, ZNG1F, LAMB3, XRCC1, USO1, LARP1B, ZNF562, MSRB2, DNAAF4, PLPPR3, MTUS1, CCR5, PCDHA11, ITGA6, NMNAT2, FSD2, CCDC148, NELL2, FCRL6, NEIL2,
FBXO40, BPY2B, SLC7A9, DYNC2LI1, OR5AN1, BPY2, N4BP2, SRY, MTMR2, NPIPB3, NPIPB4, SMIM36, ZNF136, WDR36, HOXA6, CTSS, COL22A1, ABCD3, MED12L, CHGA, ZIC1, SETDB1, CRISP1, MARVELD2, YIF1B,
ZNF24, OMA1, TNFAIP2, H2BC21, RASA2, OR2M4, MELK, TRMO, TRIM51, CENPQ, OSMR, PLP1, ZNF502, NDUFS4, TAB2, MIA, MMUT, PLPPR2, SLC22A9, PCDHB16, PFKFB2, PCDHB11, LMOD3, CAMSAP3, ZCCHC9,
ASIC2, TXNL4A, TMEM244, MEP1B, ARHGEF33, PLA2G4B, NFIL3, NAA50, FBXO48, OR9A2, DEFB113, ATP6V1A, TMEM14C, CDKN2C, IP6K2, ARL2, TRAPPC1, CDRT4, CNTROB, GSG1, DEPTOR, SYNPR, BMERB1, EIF3CL, F13B,
SUPT20HL1, UQCRC2, CD200, OR51I2, SRPRB, MAPK6, ACOX3, SPATA32, TMEM45A, CASR, SPPL2A, CD1C, TAS1R1, KDM4D, CWC15, FBXW8, CASP5, KPRP, CD300LG, IHO1, CEP44, CAPZA3, AQP9, KRTAP21-2, MED31,
ANGPTL3, MAGEC3, PLCZ1, MINDY1, PRUNE1, FAM168B, LYG2, TMEM108, TIMM50, BORA, GSTM1, MZT1, PSMB1, WDR74, CASC3, ZNF644, TTC5, LRGUK, CCNT2, FKBP3, ZNF396, TMEM135, NIM1K, ERC1, ZDHHC5,
OSTC, MYH15, OXSM, SPINT2, PIP4P2, CYP2D7, SESN1, HAS3, CEP57L1, GABRR3, UXT, MPEG1, SCML4, GPD1L, PPT2, XCL2, ZCCHC13, KPNA2, BLTP1, CD1E, STRC, GZF1, TOM1, SUMF2, KLHL29,
OR52B2, RAB18, PCDHA3, DNA2, RPL38, APLF, STON1-GTF2A1L, ZMYND8, SHLD2, DNAJC12, H3-4, CXCL11, SLC36A3, CLCN5, ARAF, IFNA13, MAIP1, MMP10, FSBP, ZNF473, UNC5C, ADAM10, STAG2, RPL37, SPAG5,
GAN, OR5AU1, DEFB116, DISC1, MMP9, SS18L2, NKTR, CRIPT, RRM2, SEMA6D, PPP1R3A, LUC7L2, STAC, ZBTB35, ADAMDEC1, TTK, OLR1, EVC, DNASE1L3, ANKRD22, LDB2, SLC45A2, IGSF11, RBBP9, TEX55,
COPS3, R3HCC1L, NUDT11, PHB2, CCKAR, UBE2W, TUBB8, ARFGAP2, PTGES2, TRIM64B, ZNF23, IQCN, NIPAL1, MS4A10, UST, PCDH10, BRINP2, ATXN7L1, PDE6H, COL4A2, MYCBP, ERCC8, NDUFAF2, CFI, OR11H1,
OR11H12, LY96, TMEM117, LCA5L, TAAR2, HOXD11, ZSCAN16, OR5H14, ZNF765, MTFR1, TMC1, CIITA, ZBED2, VGLL1, WDR41, KLF8, COX4I1, OR14J1, IFT122, TBC1D8, CNOT11, HRCT1, DNAH17, DEFB109B, XPOT,
LEAP2, SPEM1, KRT222, TIPARP, DCAF8L2, LAMP5, FNDC3A, GIMAP2, SLC35A1, CPA6, OR5H15, IFI44, PHYHD1, PRR15, CDA, NBPF12, GPR150, FAM209A, LCE5A, BCAS2, LPL, EIF5AL1, PMEPA1, TAS2R4, PCDHB12,
AK9, EIF3F, NR2F1, MBD3L2, ATP11A, CCNB1IP1, CLNS1A, PCDHB14, FAM124A, NSF, SSX2B, ARNT2, RNF148, PSEN2, FASLG, HIGD2A, KCTD11, IL10RB, PNRC1, KCNS2, OR6C2, KRT85, TRO, VCY1B, JAK2,
METTL14, SPAG11B, DSG4, CSRP1, IMPG2, BDNF, UBE2U, BHLHE22, KRTDAP, OR9G9, HTATSF1, KRTAP19-6, HTR2A, CARD16, KCNK16, CENPO, PTRHD1, PCDHGB5, FUT8, PPP1R12B, OIT3, FLRT3, RCE1, TMEM212, GBP7,
EDA, SCPEP1, CHL1, DDRGK1, P2RY12, NPBWR1, KRTAP4-5, DEGS2, HPGDS, ASB18, HIKESHI, SPMIP7, CORO7-PAM16, OR56A1, FUT4, OR11H4, PIWIL4, LHCGR, SCYGR3, H2AC6, GOLGA8S, GOLGA8F, SPACA3, NAPEPLD, GOLGA6D,
GOLGA6B, LYG1, AMELX, TIA1, H2AJ, TXNDC12, KIF27, OR4C12, MARCO, GPR146, UBE2D1, RRP12, OR1A2, TRIM15, PGAM4, CHML, TBC1D7, LOXL2, MED25, AWAT2, SQOR, PAQR3, MRPL58, OR52E2, IFNA14,
SLC17A3, GPAT2, SLC43A3, MRFAP1L2, ALS2, ZNF200, GJA1, ZNF782, OR4C15, RFPL4A, ZNF800, IFITM3, WIPF2, YJU2B, FLNB, BBS10, FAM13B, ANKS4B, MKRN3, EFCAB7, LRRFIP2, OSTF1, NMRK1, OCM2, GLRA2,
NOL6, CD163, DNAJC5B, PCDHA7, GLYCTK, OR4F6, LMNTD1, KIAA0040, OR4D2, NBPF1, PM20D1, GLRA1, GNAZ, XDH, ANGPT2, SERTM2, MAGEA2B, PLXDC1, OR1S1, GLMP, EBF1, AHSA1, PARP11, TIMM21, ANTXR1,
LDLRAD4, WDR89, SOX4, CCDC18, TEK, DUSP5, STK32A, HBD, RNLS, CLU, MINDY3, RPS6KA6, BYSL, BNIP1, LSM14A, COL3A1, RAB40AL, LPO, LRRC63, SCARB2, ARHGAP4, HSPA9, HAO1, H3Y2, MMP25,
LINC02560, KRTAP12-3, GUF1, PXDNL, OR52E8, POLR2K, TMOD1, ZMYND15, YY1, EIF4E, TPGS1, CAPN12, PIN4, PCSK9, CAMK2B, ZWINT, DPT, RTKN2, HNRNPA3, ERICH6B, MCTP2, NUDT15, SUCLA2, CA7, EXO5,
USP17L10, ST20-MTHFS, AREG, ITFG2, VN1R4, SLC22A12, POU1F1, ADGRF1, TTC29, IFRD1, PXMP2, TRAF1, SIRT4, GNL3, OTUD5, UTS2, OR4A16, THSD4, PGAP1, DMXL1, UBC, PRAMEF18, GTF2H1, HCRT, CAMK1G,
PARP16, TCHP, KRTAP27-1, PYDC1, HPS5, NPEPL1, TECPR1, ASB11, RTL3, GOSR2, DDX18, GJB5, LCE1B, CRTAM, NAALADL2, TNFAIP1, IFT20, RNF32, PRKAA1, GIMAP1, GPR87, GIMAP1-GIMAP5, GPR18, KCTD13, GPR31
